# Mexiletine

Organism: Homo sapiens
Source: Harmonizome dataset DrugBank Drug Targets
Set type: drug
Association: protein-drug associations by manual literature curation
Measurement: association by literature curation

An aromatic ether which is 2,6-dimethylphenyl ether of 2-aminopropan-1-ol. (Chemical Entities of Biological Interest Ontology, CHEBI_6916)

Genes (7):
AHR, CYP1A2, CYP2B6, CYP2D6, CYP2E1, CYP3A4, SCN5A

Link: http://www.drugbank.ca/drugs/DB00379
